Organism: Homo sapiens
Source: Enrichr library PFOCR Pathways 2023
Set type: genes read from a pathway figure of a published paper
Resource: https://pfocr.wikipathways.org/

Genes (13):
BAD, CDC37, GDF15, GRB2, ILK, MDM2, NANOG, PDK1, PTEN, RHEB, TOX2, TSC1, TSC2

Gene set: PMC4586477 F5
Study: PMC4586477
